Organism: Drosophila melanogaster
Source: FlyBase phenotype annotations (phenotypic class, or the anatomical structure affected)

Genes whose perturbation gives this phenotype (4):
- Delta (delta): Delta<RevF10> (pupal stage) PMID:28386027
- N (Notch): N<Ax-M1> PMID:10588874; N<Ax-59d> PMID:10588874; N<55e11> (cell non-autonomous, pupal stage, somatic clone) PMID:28386027
- Psn (Presenilin): Psn<C1> PMID:12642500
- Su(H) (Suppressor of Hairless): Su(H)<8> PMID:10588874; Su(H)<2> PMID:10588874; Su(H)<del47> PMID:12642500; 2 more

Further genes annotated to more specific terms (46):
- ac (achaete)
- amos (absent MD neurons and olfactory sensilla)
- amx (almondex)
- AP-2alpha (Adaptor Protein complex 2, alpha subunit)
- aph-1 (anterior pharynx defective 1)
- ato (atonal)
- aurA (aurora A)
- bib (big brain)
- CRMP (Collapsin Response Mediator Protein)
- Cul3 (Cullin 3)
- da (daughterless)
- dally (division abnormally delayed)
- Dark (Death-associated APAF1-related killer)
- dlg1 (discs large 1)
- dlp (dally-like)
- dsh (dishevelled)
- ed (echinoid)
- emc (extra macrochaetae)
- Fkbp14 (FK506-binding protein 14)
- fz (frizzled)
- l(2)gd1 (lethal (2) giant discs 1)
- mir-9a (mir-9a stem loop)
- mud (mushroom body defect)
- Nct (Nicastrin)
- neur (neuralized)
- Notum (notum)
- nub (nubbin)
- numb (numb)
- O-fut1 (O-fucosyltransferase 1)
- par-6 (par-6)
- peg (pegasus)
- pins (partner of inscuteable)
- Poxn (Pox neuro)
- ptc (patched)
- put (punt)
- pyd (polychaetoid)
- rumi (rumi)
- sc (scute)
- sca (scabrous)
- Sec5 (Secretory 5)
- sfl (sulfateless)
- shg (shotgun)
- shi (shibire)
- temp (tempura)
- wake (wide awake)
- wg (wingless)

Phenotype: proneural cluster
An equivalence group of the neurectoderm where all cells can, although only one will, become a neural progenitor cell.
Identifier: FBbt:00001135
Parent terms: is a anlage
Child terms with annotated genes: sensory mother cell (50)
